PD083829
Homo sapiens, Probes & Drugs

Targets (4):
- AURKB (aurora kinase B): biochemical pActivity 5.82
- CYP3A4 (cytochrome P450 family 3 subfamily A member 4): biochemical pActivity 6.5
- INCENP (inner centromere protein): biochemical pActivity 5.82
- TTK (TTK protein kinase): biochemical pActivity 8.77
